Gene set: endocytic vesicle
Species: Homo sapiens
Database: Harmonizome dataset COMPARTMENTS Curated Protein Localization Evidence Scores
Description: A membrane-bounded intracellular vesicle formed by invagination of the plasma membrane around an extracellular substance. Endocytic vesicles fuse with early endosomes to deliver the cargo for further sorting. (Gene Ontology, GO_0030139)
Set type: cellular component
Association: protein-cellular component associations by integrating evidence from manual literature curation
Measurement: association by literature curation

Genes (202):
ECPAS, RAB14, RAB17, RAB7A, RAB9A, RAB9B, AP2A1, RAB22A, DMBT1, RILP, RAB43, RAB11A, RAB11B, RAB13, VPS11, DAB2IP, ANXA3, ARRB2, RAB20, RAB23, SFTPD, AP2S1, FLOT2, CORO1A, RAB8A,
RAB8B, TYRP1, ARF6, RAB5B, MTSS1, TF, RAB38, RAB31, RAB32, RAB34, RAB35, AMOT, RAB11FIP4, IGF2R, ANXA11, RABEP1, TLR7, RAB11FIP1, DPP4, CD74, ABCA1, VAMP2, HSP90AA1, VAMP1, RPS27A,
VAMP7, HSPH1, HSP90B1, GOLIM4, CUBN, HLA-DRB3, HLA-DRB1, HLA-DRB4, HLA-DRB5, HBB, FCGR1BP, HLA-DPA1, APOE, STX12, MDM2, NOSTRIN, GRIA2, GRIA1, TLR9, COLEC12, CLTA, FMNL1, DNM2, SYK, PLEKHG5,
ATP6V0E1, ATP6V0E2, HLA-DRA, CLTC, LTF, WASL, FCGR1A, CD207, SCGB3A2, HBA1, SCARB1, NCF1C, HBA2, SRGAP2, HYAL2, NCF2, NCF1, NCF4, SRGAP3, CACNG4, CACNG2, CD163, AP2M1, SH3GL2, HLA-DQA1,
B2M, HLA-F, AP2A2, LDLR, HLA-G, ATP6V0A1, ATP6V0A2, HLA-A, APOB, UNC93B1, HLA-B, HP, STAB1, STAB2, CAV1, GRIA3, CTLA4, CAMK2B, CAMK2A, HLA-DQA2, MSR1, SCARF1, AP2B1, ITGB5, AMN,
GRIA4, UBA52, CALR, SLC11A1, TCIRG1, HPX, DVL2, ADAM8, CAMK2D, CAMK2G, CYBB, HYOU1, ATP6V0C, HLA-DPB1, HLA-DQB3, ATP6V0D2, ATP6V0D1, DLG4, ATP6V0A4, HLA-DQB1, WNT5A, SGIP1, ITGAV, SPARC, CACNG8,
CACNG3, APOA1, CD36, ATP6V0B, NOS3, CYBA, ROR2, FZD2, FZD4, MARCO, SYT2, FZD5, PICK1, SYT1, HLA-C, HLA-E, UBC, HLA-DQB2, UBB, NRXN1, NLGN3, TIRAP, GIPC1, PLD4, CD2AP,
KIF5B, OCLN, MYO6, SLAMF1, LRP2, ATG14, FFAR4, LAMP2, PIK3C2B, LAMP1, EPN2, UVRAG, EPS15, LMBRD1, AMBRA1, EHD3, EHD1, RAB5C, DRD2, PIK3C3, DRD3, BECN1, ITSN1, EGFR, LCK,
RAB5A, HRG
